# endocardial cell differentiation

Organism: Mus musculus
Source: Gene Ontology annotations
Aspect: biological process
Evidence codes: IGI genetic interaction; IMP mutant phenotype; ISO sequence orthology

The process in which a relatively unspecialized cell acquires the specialized structural and/or functional features of an endocardial cell. An endocardial cell is a specialized endothelial cell that makes up the endocardium portion of the heart. The endocardium is the innermost layer of tissue of the heart, and lines the heart chambers.

Genes annotated directly (5):
- Nrg1 (neuregulin 1): involved in, ISO
- Notch1 (notch 1): involved in, IMP PMID:20890042
- Sox18 (SRY (sex determining region Y)-box 18): acts upstream of or within, IGI with Sox17 PMID:17610846
- Sox17 (SRY (sex determining region Y)-box 17): acts upstream of or within, IGI with Sox18 PMID:17610846
- Smad4 (SMAD family member 4): involved in, IMP PMID:21330551

Further genes annotated to more specific terms (1):
Acvr1

Identifier: GO:0060956
Parent terms: is a cardiac endothelial cell differentiation; part of endocardium development
Child terms with annotated genes: endocardial cell fate commitment (1)
